Organism: Mus musculus
Source: MSigDB 2026.2.Mm, GO molecular function

Members (6):
Tmem120a, Acat1, Alas2, Hmgcr, Nme1, Nme2

Set: GOMF_COENZYME_A_BINDING
coenzyme A binding
Exact source: GO:0120225
